Relations of Homo sapiens DEGS2 in curated interaction databases, through Pathway Commons

DEGS2 interacts with NEK4 (BioGRID) [PMID 25798074].